Set: SGK1
Species: Homo sapiens
Database: Harmonizome dataset PhosphoSitePlus Substrates of Kinases
Description: serum/glucocorticoid regulated kinase 1. This gene encodes a serine/threonine protein kinase that plays an important role in cellular stress response. This kinase activates certain potassium, sodium, and chloride channels, suggesting an involvement in the regulation of processes such as cell survival, neuronal excitability, and renal sodium excretion. High levels of expression of this gene may contribute to conditions such as hypertension and diabetic nephropathy. Several alternatively spliced transcript variants encoding different isoforms have been noted for this gene. [provided by RefSeq, Jan 2009] (NCBI Entrez Gene Database, 6446)
Link: http://www.ncbi.nlm.nih.gov/gene/6446
Set type: kinase
Association: substrate-kinase associations from low-throughput or high-throughput phosphoproteomics data
Measurement: association by data aggregation

Genes (24):
- NCSTN (nicastrin)
- NDRG2 (NDRG family member 2)
- IKBKB (inhibitor of nuclear factor kappa B kinase subunit beta)
- CREB1 (cAMP responsive element binding protein 1)
- MAP2K4 (mitogen-activated protein kinase kinase 4)
- MAPK1 (mitogen-activated protein kinase 1)
- NEDD4L (NEDD4 like E3 ubiquitin protein ligase)
- SLC2A4 (solute carrier family 2 member 4)
- FOXO3 (forkhead box O3)
- NOS2 (nitric oxide synthase 2)
- KCNJ1 (potassium inwardly rectifying channel subfamily J member 1)
- NDRG1 (N-myc downstream regulated 1)
- RICTOR (RPTOR independent companion of MTOR complex 2)
- WNK1 (WNK lysine deficient protein kinase 1)
- NFKBIA (NFKB inhibitor alpha)
- CARHSP1 (calcium regulated heat stable protein 1)
- MAP3K3 (mitogen-activated protein kinase kinase kinase 3)
- FBXW7 (F-box and WD repeat domain containing 7)
- TRPV4 (transient receptor potential cation channel subfamily V member 4)
- MAPT (microtubule associated protein tau)
- WNK4 (WNK lysine deficient protein kinase 4)
- HTT (huntingtin)
- CDKN1B (cyclin dependent kinase inhibitor 1B)
- PIKFYVE (phosphoinositide kinase, FYVE-type zinc finger containing)
